microRNA set: P06587 Nicotine pharmacodynamics pathway
Species: Rattus norvegicus
Database: miEAA, miRWalk Pathways mature

microRNAs (2):
- rno-let-7d-5p
- rno-miR-290
